# acetyltransferase activity

Organism: Homo sapiens
Source: Harmonizome dataset GO Molecular Function Annotations 2015
Set type: molecular function

Catalysis of the transfer of an acetyl group to an acceptor molecule. (Gene Ontology, GO_0016407)

Genes (95):
AANAT ACAT1 ACAT2 ARRB1 ASPNAT ATAT1 ATF2 BAZ1A BRCA2 CDYL CHAT CLOCK CRAT CREBBP DLAT EDF1 ELP3 ELP4 EP300 EPC1 ESCO2 FASN GCAT GNPAT GNPNAT1
GTF3C4 HADHA HAT1 HCFC1 HGSNAT ING3 KANSL1 KANSL2 KANSL3 KAT14 KAT2A KAT2B KAT5 KAT6A KAT6B KAT7 KAT8 LPCAT1 LPCAT2 LPCAT4 MCRS1 MED24 MOGAT2 NAA10 NAA11
NAA15 NAA16 NAA20 NAA30 NAA40 NAA50 NAA60 NAA80 NAGS NAT1 NAT10 NAT14 NAT16 NAT2 NAT8 NAT8B NAT9 NCOA1 NCOA2 NCOA3 OGA OGT PAFAH1B2 PAFAH1B3 PHF20
SAP130 SAT1 SAT2 SATL1 SMARCE1 SRCAP SUPT3H SUPT7L TADA1 TADA2A TADA3 TAF1 TAF10 TAF1L TAF5 TAF5L TAF6L TAF9 USP22 WDR5

Link: http://amigo.geneontology.org/amigo/term/GO:0016407
